microRNA: rno-miR-378a-5p
Species: Rattus norvegicus
Database: miRDB v6.0
Method: targets predicted by MirTarget, scored from 50 to 100; a score above 80 is most likely real

Predicted targets, score 80 to 90 (34):
- Acad9 (acyl-CoA dehydrogenase family, member 9)
- Ap4b1 (adaptor related protein complex 4 subunit beta 1)
- Arhgap9 (Rho GTPase activating protein 9)
- Bnc1 (basonuclin zinc finger protein 1)
- Ccnc (cyclin C)
- Chfr (checkpoint with forkhead and ring finger domains)
- Creld1 (CRELD disulfide isomerase 1)
- Fen1 (flap structure-specific endonuclease 1)
- Hook3 (hook microtubule-tethering protein 3)
- Ift52 (intraflagellar transport 52)
- Ipmk (inositol polyphosphate multikinase)
- Kbtbd8 (kelch repeat and BTB domain containing 8)
- Lrp12 (LDL receptor related protein 12)
- Mapk8 (mitogen-activated protein kinase 8)
- Micos10 (mitochondrial contact site and cristae organizing system subunit 10)
- Nadk (NAD kinase)
- Nmnat3 (nicotinamide nucleotide adenylyltransferase 3)
- Npc1 (NPC intracellular cholesterol transporter 1)
- Nsa2 (NSA2 ribosome biogenesis factor)
- Phex (phosphate regulating endopeptidase X-linked)
- Pip4p2 (phosphatidylinositol-4,5-bisphosphate 4-phosphatase 2)
- Plod2 (procollagen lysine, 2-oxoglutarate 5-dioxygenase 2)
- Rbbp5 (RB binding protein 5, histone lysine methyltransferase complex subunit)
- Rtn3 (reticulon 3)
- Sertad3 (SERTA domain containing 3)
- Sim1 (SIM bHLH transcription factor 1)
- Slc7a1 (solute carrier family 7 member 1)
- Srsf10 (serine and arginine rich splicing factor 10)
- Sult1a1 (sulfotransferase family 1A member 1)
- Tmprss5 (transmembrane serine protease 5)
- Tspan9 (tetraspanin 9)
- Vav3 (vav guanine nucleotide exchange factor 3)
- Ylpm1 (YLP motif containing 1)
- Ythdf2 (YTH N6-methyladenosine RNA binding protein F2)

Predicted targets, score 90 to 100 (18):
- Dock11 (dedicator of cytokinesis 11)
- Pcbp2 (poly(rC) binding protein 2)
- Rai14 (retinoic acid induced 14)
- Fam3a (FAM3 metabolism regulating signaling molecule A)
- Serp2 (stress-associated endoplasmic reticulum protein family member 2)
- Nme6 (NME/NM23 nucleoside diphosphate kinase 6)
- Fam204a (family with sequence similarity 204, member A)
- Mcrip1 (MAPK regulated co-repressor interacting protein 1)
- Stk4 (serine/threonine kinase 4)
- Tnrc6b (trinucleotide repeat containing adaptor 6B)
- Psmd14 (proteasome 26S subunit, non-ATPase 14)
- Tectb (tectorin beta)
- Ubn2 (ubinuclein 2)
- Mplkip (M-phase specific PLK1 interacting protein)
- Wipf1 (WAS/WASL interacting protein family, member 1)
- Frk (fyn-related Src family tyrosine kinase)
- Ccdc117 (coiled-coil domain containing 117)
- Stac2 (SH3 and cysteine rich domain 2)

Transcript models since retired from RefSeq, score 80 or more (1):
- NM_053484
